Transcription factor: KRT3 (keratin 3)
Species: Homo sapiens
Database: TFLink, small-scale evidence

Targets (1):
- TNF (tumor necrosis factor): inferred by curator [ORegAnno]; PMID 26578589, 16027109
